KRT18P11 (Homo sapiens): relations recorded in curated interaction databases

KRT18P11 interacts with TRIM25 (BioGRID) [PMID 29117863].